Organism: Sus scrofa
Source: Gene Ontology annotations
Aspect: molecular function
Evidence codes: IBA biological aspect of ancestor; IEA electronic annotation

Genes annotated directly (4):
- CXCL11 (C-X-C motif chemokine ligand 11): enables, IEA
- CXCL12 (C-X-C motif chemokine ligand 12): enables, IBA; IEA
- CXCL8 (C-X-C motif chemokine ligand 8): enables, IBA; IEA
- LOC102165807 (E3 ubiquitin-protein ligase Itchy homolog): enables, IEA

Genes annotated directly: enables, IBA (5):
AMCF-II, CCL27, CXCL13, LOC100520680, PPBP

Further genes annotated to more specific terms (1):
TFF2

GO term: CXCR chemokine receptor binding
Binding to a chemokine receptor in the CXCR family.
Identifier: GO:0045236
Synonyms: alpha chemokine receptor binding
Parent terms: is a chemokine receptor binding
Child terms with annotated genes: interleukin-8 receptor binding (1); CXCR4 chemokine receptor binding (1); CXCR3 chemokine receptor binding (2)
